guanosine metabolic process
Homo sapiens, Gene Ontology annotations

The chemical reactions and pathways involving guanine, guanine riboside, a nucleoside with a wide species distribution.

Identifier: GO:0008617
Synonyms: guanosine metabolism
Parent terms: is a purine ribonucleoside metabolic process
Child terms with annotated genes: guanosine catabolic process (1)
Aspect: biological process
Evidence codes: TAS traceable author statement

Genes annotated directly (1):
- DGUOK (deoxyguanosine kinase): involved in, TAS PMID:8692979

Further genes annotated to more specific terms (1):
PNP
